GO term: glycosylceramidase activity
Species: Macaca mulatta
Database: Gene Ontology annotations
Description: Catalysis of the reaction: glycosyl-N-acylsphingosine + H2O = a sugar + N-acylsphingosine.
Identifier: GO:0017042
Parent terms: is a hydrolase activity, hydrolyzing O-glycosyl compounds
Child terms with annotated genes: galactosylceramidase activity (5); glucosylceramidase activity (4)
Aspect: molecular function
Evidence codes: IBA biological aspect of ancestor

Genes annotated directly (1):
- GBA3 (glucosylceramidase beta 3): enables, IBA

Further genes annotated to more specific terms (4):
- GBA2 (glucosylceramidase beta 2)
- GALC (galactosylceramidase)
- GBA1 (glucosylceramidase beta 1)
- LCTL (lactase like)
